Metastatic Dermatofibrosarcoma Protuberans
Homo sapiens, DisGeNET, all sources

UMLS: C3665732
Class: Neoplastic Process

Score 0.3 or more (1):
- PDGFB (platelet derived growth factor subunit B)

Score below 0.1, mostly text-mined (10):
- CD34 (CD34 molecule)
- COL1A1 (collagen type I alpha 1 chain)
- EIF4EBP1 (eukaryotic translation initiation factor 4E binding protein 1)
- ERG (ETS transcription factor ERG)
- MAD2L1 (mitotic arrest deficient 2 like 1)
- MXI1 (MAX interactor 1, dimerization protein)
- SMN1 (survival of motor neuron 1, telomeric)
- SMN2 (survival of motor neuron 2, centromeric)
- TP53 (tumor protein p53)
- EML4 (EMAP like 4)
